Organism: Drosophila melanogaster
Source: Gene Ontology annotations
Aspect: biological process
Evidence codes: IBA biological aspect of ancestor; IDA direct assay; IEA electronic annotation; ISS sequence or structural similarity

Genes annotated directly (6):
- Pgm1 (Phosphoglucose mutase 1): involved in, IDA PMID:11560897
- Zw (Zwischenferment): involved in, ISS
- Hex-A (Hexokinase A): involved in, IDA PMID:6768723; IBA; IEA
- Hex-C (Hexokinase C): involved in, IDA PMID:6768723; IBA; IEA
- Pgi (Phosphoglucose isomerase): involved in, IDA PMID:6767907; IBA; IEA
- Hex-t2 (Hexokinase testis 2): involved in, IEA

Further genes annotated to more specific terms (8):
CG5103, CG7140, CG8036, Pgd, Pgls, Rpe, Rpi, Taldo

GO term: glucose 6-phosphate metabolic process
The chemical reactions and pathways involving glucose 6-phosphate, a monophosphorylated derivative of glucose with the phosphate group attached to C-6.
Identifier: GO:0051156
Synonyms: glucose 6-phosphate metabolism
Parent terms: is a organophosphate metabolic process; is a carbohydrate derivative metabolic process
Child terms with annotated genes: pentose-phosphate shunt (9)
